Organism: Homo sapiens
Source: Enrichr library BioPlanet 2019
Set type: genes taking part in a curated pathway
Resource: https://tripod.nih.gov/bioplanet/

Genes (15):
- SUZ12 (SUZ12 polycomb repressive complex 2 subunit)
- RBBP4 (RB binding protein 4, chromatin remodeling factor)
- PHC1 (polyhomeotic homolog 1)
- EZH2 (enhancer of zeste 2 polycomb repressive complex 2 subunit)
- EED (embryonic ectoderm development)
- H3-3A (H3.3 histone A)
- BMI1 (BMI1 proto-oncogene, polycomb ring finger)
- EZH1 (enhancer of zeste 1 polycomb repressive complex 2 subunit)
- HDAC2 (histone deacetylase 2)
- RBBP7 (RB binding protein 7, chromatin remodeling factor)
- YY1 (YY1 transcription factor)
- H3-3B (H3.3 histone B)
- RING1 (ring finger protein 1)
- CBX4 (chromobox 4)
- HDAC1 (histone deacetylase 1)

Gene list: PRC2 complex long-term gene silencing through modification of histone tails
